# retinol transmembrane transporter activity (GO:0034632)

Organism: Homo sapiens
Source: miEAA, GO Annotations indirect mature

microRNAs (1):
hsa-miR-335-5p
